Set: KNS42
Species: Homo sapiens
Database: Harmonizome dataset CCLE Cell Line Gene Mutation Profiles
Set type: cell line
Association: gene-cell line associations by mutation of gene in cell line
Measurement: gene mutation by hybrid capture sequencing

Genes (91):
- AAK1 (AP2 associated kinase 1)
- ADAM28 (ADAM metallopeptidase domain 28)
- ADAM29 (ADAM metallopeptidase domain 29)
- ADGRG4 (adhesion G protein-coupled receptor G4)
- AKAP12 (A-kinase anchoring protein 12)
- ALPK1 (alpha kinase 1)
- ALPK2 (alpha kinase 2)
- ATR (ATR checkpoint kinase)
- BCL3 (BCL3 transcription coactivator)
- BIRC2 (baculoviral IAP repeat containing 2)
- BLM (BLM RecQ like helicase)
- BRIP1 (BRCA1 interacting DNA helicase 1)
- BTG1 (BTG anti-proliferation factor 1)
- CACNB2 (calcium voltage-gated channel auxiliary subunit beta 2)
- CDH1 (cadherin 1)
- CEP43 (centrosomal protein 43)
- CLTCL1 (clathrin heavy chain like 1)
- CREB3L2 (cAMP responsive element binding protein 3 like 2)
- CYP1B1 (cytochrome P450 family 1 subfamily B member 1)
- CYP27B1 (cytochrome P450 family 27 subfamily B member 1)
- EDN1 (endothelin 1)
- EPHA3 (EPH receptor A3)
- ETV1 (ETS variant transcription factor 1)
- FGFR3 (fibroblast growth factor receptor 3)
- FLI1 (Fli-1 proto-oncogene, ETS transcription factor)
- FLNC (filamin C)
- FN1 (fibronectin 1)
- FRS2 (fibroblast growth factor receptor substrate 2)
- GLI1 (GLI family zinc finger 1)
- GRIA3 (glutamate ionotropic receptor AMPA type subunit 3)
- HERC2 (HECT and RLD domain containing E3 ubiquitin protein ligase 2)
- HNF1A (HNF1 homeobox A)
- HSF1 (heat shock transcription factor 1)
- ILK (integrin linked kinase)
- ITGB1 (integrin subunit beta 1)
- KSR1 (kinase suppressor of ras 1)
- LATS2 (large tumor suppressor kinase 2)
- MAMDC4 (MAM domain containing 4)
- MAML3 (mastermind like transcriptional coactivator 3)
- MAP3K1 (mitogen-activated protein kinase kinase kinase 1)
- MAP3K10 (mitogen-activated protein kinase kinase kinase 10)
- MAP3K14 (mitogen-activated protein kinase kinase kinase 14)
- MAP3K3 (mitogen-activated protein kinase kinase kinase 3)
- MAP3K9 (mitogen-activated protein kinase kinase kinase 9)
- MECOM (MDS1 and EVI1 complex locus)
- MMP20 (matrix metallopeptidase 20)
- MYLK (myosin light chain kinase)
- NACA (nascent polypeptide associated complex subunit alpha)
- NCAM1 (neural cell adhesion molecule 1)
- NEK3 (NIMA related kinase 3)
- NFIA (nuclear factor I A)
- NPRL2 (NPR2 like, GATOR1 complex subunit)
- NR1H2 (nuclear receptor subfamily 1 group H member 2)
- NR4A3 (nuclear receptor subfamily 4 group A member 3)
- NUP153 (nucleoporin 153)
- P2RX7 (purinergic receptor P2X 7)
- PAX3 (paired box 3)
- PDCD11 (programmed cell death 11)
- PDE4DIP (phosphodiesterase 4D interacting protein)
- PGR (progesterone receptor)
- PHIP (PHIP subunit of CUL4-Ring ligase complex)
- PKHD1 (PKHD1 ciliary IPT domain containing fibrocystin/polyductin)
- PRKCA (protein kinase C alpha)
- PRKCB (protein kinase C beta)
- PRKDC (protein kinase, DNA-activated, catalytic subunit)
- PTPRC (protein tyrosine phosphatase receptor type C)
- RAG1 (recombination activating 1)
- RET (ret proto-oncogene)
- RGL2 (ral guanine nucleotide dissociation stimulator like 2)
- RNASEL (ribonuclease L)
- RPN1 (ribophorin I)
- RPS6KL1 (ribosomal protein S6 kinase like 1)
- SMARCA4 (SWI/SNF related BAF chromatin remodeling complex subunit ATPase 4)
- SPEN (spen family transcriptional repressor)
- STK25 (serine/threonine kinase 25)
- STK31 (serine/threonine kinase 31)
- STK4 (serine/threonine kinase 4)
- TAF1L (TATA-box binding protein associated factor 1 like)
- TBCK (TBC1 domain containing kinase)
- TEC (tec protein tyrosine kinase)
- TGFB2 (transforming growth factor beta 2)
- TMEM123 (transmembrane protein 123)
- TP53 (tumor protein p53)
- TP63 (tumor protein p63)
- TTN (titin)
- UBE3B (ubiquitin protein ligase E3B)
- VDR (vitamin D receptor)
- VEGFC (vascular endothelial growth factor C)
- ZNF217 (zinc finger protein 217)
- ZNF276 (zinc finger protein 276)
- ZNF384 (zinc finger protein 384)
